Transcription factor: NR2C1 (nuclear receptor subfamily 2 group C member 1)
Species: Homo sapiens
Database: ChEA3 tissue library, all tissues
Content: genes co-expressed with the factor in samples of this tissue

Co-expressed genes (300):
PTBP2, SRP9, MTF2, RBBP4, SAR1A, RP4-635E18.9, MORF4L1, ETNK1, FAM171B, MRPL42, TIA1, ANKRD10, CXADR, WSB1, HNRNPH1, ZNF626, ZKSCAN7, TMEM41B, RO60, ATP6V1G1P7, PGGT1B, CCDC90B, SPICE1, TP53BP1, ZNF714,
SKP1, UBE2Q2P2, OTUD6A, CNOT7, ZNF644, EIF4E, YWHAQP5, ZNF442, FGF13, CRIPTO3, ZNF254, KCNV1, ZNF567, TMEM67, NDUFA5, CALM2, OLA1P3, ZNG1A, CRYZL1, MCPH1, SUMO1, ARID2, HTN3, SHQ1, OR7E148P,
CEP57L1, SRSF3, TRA2A, SPDYE11, ELOVL6, COPS8, SUGT1, RBM7, TMC2, TYW5, SERINC5, DDX52, ARL17B, DCUN1D1, NEK1, GTF2IP7, NREP, ZSCAN23, CENPC, MARCHF6, HMGN3, THUMPD1, RP11-33B1.1, CYP3A43, ZNF43,
CCNG1, CNOT9, SRSF6, TCERG1, PAPOLA, WTAP, RP5-1000K24.2, BRMS1L, AC156455.2, HAT1, MDM4, ZNF418, RP11-177B4.1, CBX5, ZNF670, RP11-490K7.4, CTD-2311M21.2, NKTR, BTF3L4, EFCAB5, RARS2, SPATA6L, FAM76A, RP11-455G16.1, EPPIN,
GPBP1, ENAH, IGDCC4, RP11-217O12.1, SCART1, C1orf56, PCGF6, TMTC3, STRN3, ZNF385C, TBL1XR1, CFAP92, TBP, ST8SIA1, DCUN1D4, RAD52, EIF1B, AL365202.1, PDE6A, CSNK1A1, MARCHF7, LDHAL6CP, CTC-281F24.3, MSH6, BET1,
HDIP1, XRCC2, TIGD1, SLC22A16, RP11-749H20.3, COX11, KATNBL1, LINS1, SBNO1, ZNF84, RP11-114G11.3, RP11-646I6.3, PSMD12, ASPA, ARMC8, SANBR, RP11-57A24.2, ZNF140, ICE2P2, TMEM33, CEP95, ZNF382, CHEK2, PSMC6, IGFL4,
PCDHGA8, IAH1, HNRNPDL, CEACAM22P, ANKRD36B, AC073551.1, TSPAN6, AK3P3, RP11-453N18.1, ZNF814, BAG4, ARGLU1, ETAA1, RP11-157L3.11, PGAP1, TCF23, ZFAND6, AKR7L, RP11-611O2.3, CBR4, OR7D2, ELP4, UBE2W, CFAP69, PPP1CB,
TLK1, PTCD3, PAAF1, MACROD2, AC018865.5, FKBP3, SENP5, TSPYL1, C18orf32, ZNF570, UBE2V2, RP11-203I2.2, AP006285.1, AP006285.2, CCNC, WNK3, RP11-307A17.2, PRDX3, AC024560.3, POU5F2, ZNF674, SYNJ2BP, PRPF40A, NAA16, VWA7,
MRPS31P2, NXNL2, RP11-566K19.12, DZIP3, RANBP17, ARHGAP28, VBP1, AC005176.2, TRMT61B, LIAS, BCL11A, NAE1, RNF212, ICE2, C17orf75, ZNF253, NPAT, RP13-726E6.2, C3orf49, MAPK1IP1L, AP002962.1, ZDHHC15, ZNF326, ZNF675, TIAL1,
EIF2S3, ZNF197, TOGARAM1, TRAPPC2, SCAPER, AC007326.1, DYNAP, CEP112, ZNF713, CTD-2554C21.2, NPAP1, ARID1B, RCN2, DPH6, CACUL1, GUSBP5, SSBP2, CHP1, GLIPR1L2, HSD17B7, EMC4, POLI, ZRANB2, SPCS2, HTN1,
DET1, SUMO2, NOS2P3, THOC1, PKD1L2, CABP4, HACE1, PRH1, BARD1, RP11-58E21.1, ZNF286A, RAD1, PCDHA9, SOX4, HNRNPH2, EYS, ING3, CSTL1, PTGR2, MCM9, PARG, TCTN2, C6orf62, POGLUT1, FAM47E,
EEF1AKMT2, ACOXL, TEFM, FBXO36, MED6, LYRM7, LSM12, SH2D6, ZNF233, TRAPPC13, MTFR2, DOP1A, RNF170, RP11-874G11.1, ABCB9, SOX11, ZSCAN30, STAG3L2, ABRAXAS1, NUP43, FBXO48, ZFP82, NANOG, RP11-77H9.1, FNBP1L
